# endothelin B receptor binding

Organism: Macaca mulatta
Source: Gene Ontology annotations
Aspect: molecular function
Evidence codes: IBA biological aspect of ancestor; IEA electronic annotation

Binding to an endothelin B receptor.

Genes annotated directly (3):
- EDN3 (endothelin 3): enables, IBA; IEA
- EDN2 (endothelin 2): enables, IBA; IEA
- EDN1 (endothelin 1): enables, IBA; IEA

Identifier: GO:0031708
Parent terms: is a bombesin receptor binding
